# Graves ophthalmopathy

Organism: Xenopus laevis
Source: Alliance of Genome Resources disease annotations
Evidence codes: IEA electronic annotation

An autoimmune disease of eyes, ear, nose and throat that is characterized by upper eyelid retraction, lid lag, swelling, redness, conjunctivitis, and bulging eyes.

Associated genes (25):
- ca1.L (carbonic anhydrase I L homeolog): implicated via orthology, IEA based on CA1 (Hsa)
- cat.2.L (catalase, gene 2 L homeolog): marker via orthology, IEA based on CAT (Hsa)
- cat.2.S (catalase, gene 2 S homeolog): marker via orthology, IEA based on CAT (Hsa)
- cat.3.L (catalase, gene 3 L homeolog): marker via orthology, IEA based on CAT (Hsa)
- cat.3.S (catalase, gene 3 S homeolog): marker via orthology, IEA based on CAT (Hsa)
- cat.L (catalase, gene 1 L homeolog): marker via orthology, IEA based on CAT (Hsa)
- ctla4.L (cytotoxic T-lymphocyte associated protein 4 L homeolog): implicated via orthology, IEA based on CTLA4 (Hsa) | marker via orthology, IEA based on CTLA4 (Hsa)
- ctla4.S (cytotoxic T-lymphocyte associated protein 4 S homeolog): marker via orthology, IEA based on CTLA4 (Hsa) | implicated via orthology, IEA based on CTLA4 (Hsa)
- ifng.L (interferon gamma L homeolog): marker via orthology, IEA based on IFNG (Hsa)
- ifng.S (interferon gamma S homeolog): marker via orthology, IEA based on IFNG (Hsa)
- igf1.L (insulin like growth factor 1 L homeolog): marker via orthology, IEA based on IGF1 (Hsa)
- igf1.S (insulin like growth factor 1 S homeolog): marker via orthology, IEA based on IGF1 (Hsa)
- il10.L (interleukin 10 L homeolog): marker via orthology, IEA based on IL10 (Hsa)
- il10.S (interleukin 10 S homeolog): marker via orthology, IEA based on IL10 (Hsa)
- il18.L (interleukin 18 gene 1 L homeolog): marker via orthology, IEA based on IL18 (Hsa)
- il18.S (interleukin 18 gene 1 S homeolog): marker via orthology, IEA based on IL18 (Hsa)
- kif1a.L (kinesin family member 1A L homeolog): marker via orthology, IEA based on KIF1A (Hsa)
- kif1a.S (kinesin family member 1A S homeolog): marker via orthology, IEA based on KIF1A (Hsa)
- ptpn22.L (protein tyrosine phosphatase non-receptor type 22 L homeolog): implicated via orthology, IEA based on PTPN22 (Hsa)
- serpine1.L (serpin peptidase inhibitor, clade E (nexin, plasminogen activator inhibitor type 1), member 1 L homeolog): marker via orthology, IEA based on SERPINE1 (Hsa)
- serpine1.S (serpin peptidase inhibitor, clade E (nexin, plasminogen activator inhibitor type 1), member 1 S homeolog): marker via orthology, IEA based on SERPINE1 (Hsa)
- tnf.L (tumor necrosis factor L homeolog): implicated via orthology, IEA based on TNF (Hsa)
- tnf.S (tumor necrosis factor S homeolog): implicated via orthology, IEA based on TNF (Hsa)
- tshr.L (thyroid stimulating hormone receptor L homeolog): implicated via orthology, IEA based on TSHR (Hsa)
- tshr.S (thyroid stimulating hormone receptor S homeolog): implicated via orthology, IEA based on TSHR (Hsa)

Identifier: DOID:0081120
Synonyms: Congestive Ophthalmopathy; Dysthyroid Ophthalmopathy; Edematous Ophthalmopathy; Infiltrative Ophthalmopathy; Myopathic Ophthalmopathy; Thyroid Associated Ophthalmopathy
Parent terms: is a autoimmune disease of eyes, ear, nose and throat; is a Graves' disease; is a Hereditary Eye Diseases
